PD011697
Homo sapiens, Probes & Drugs

Targets (5):
- MAPT (microtubule associated protein tau): biochemical pActivity 5.05
- NPC1 (NPC intracellular cholesterol transporter 1): biochemical pActivity 5.35
- MAPK1 (mitogen-activated protein kinase 1): biochemical pActivity 4.55
- ALDH1A1 (aldehyde dehydrogenase 1 family member A1): biochemical pActivity 5.02
- RAB9A (RAB9A, member RAS oncogene family): biochemical pActivity 6.3
